GO term: trichothecene 3-O-acetyltransferase activity
Species: Saccharomyces cerevisiae S288C
Database: Gene Ontology annotations
Description: Catalysis of the 3-O-acetylation of a trichothecene. Trichothecenes are sesquiterpene epoxide mycotoxins that act as potent inhibitors of eukaryotic protein synthesis.
Identifier: GO:0045462
Parent terms: is a O-acetyltransferase activity
Aspect: molecular function
Evidence codes: IMP mutant phenotype

Genes annotated directly (1):
- AYT1 (acetyltransferase): enables, IMP PMID:12478589
